GO term: regulation of ARF protein signal transduction
Species: Drosophila melanogaster
Database: Gene Ontology annotations
Description: Any process that modulates the frequency, rate or extent of ARF protein signal transduction.
Identifier: GO:0032012
Parent terms: is a regulation of small GTPase mediated signal transduction
Regulates: regulates ARF protein signal transduction
Child terms with annotated genes: negative regulation of ARF protein signal transduction (1); positive regulation of ARF protein signal transduction (3)
Aspect: biological process
Evidence codes: IBA biological aspect of ancestor; IEA electronic annotation

Genes annotated directly (2):
- Git (G protein-coupled receptor kinase interacting ArfGAP): involved in, IEA; IBA
- ArfGAP1 (ADP-ribosylation factor GTPase activating protein 1): involved in, IBA

Genes annotated directly: involved in, IEA (6):
- CG5937 (uncharacterized protein)
- Efa6 (Exchange factor for Arf 6)
- garz (gartenzwerg)
- Sec71 (Secretory 71)
- siz (schizo)
- step (steppke)
